microRNA set: negative regulation of mitochondrial membrane potential (GO:0010917)
Species: Homo sapiens
Database: miEAA, GO Annotations indirect mature

microRNAs (280):
hsa-miR-892b hsa-miR-18a-3p hsa-miR-527 hsa-miR-504-3p hsa-miR-4458 hsa-miR-548ak hsa-miR-548q hsa-miR-128-3p hsa-miR-612 hsa-miR-548c-5p hsa-miR-762 hsa-miR-5683 hsa-miR-298 hsa-miR-5693 hsa-miR-518f-5p hsa-miR-659-3p hsa-miR-526b-3p hsa-miR-1244 hsa-miR-500b-3p hsa-miR-186-5p hsa-miR-30a-5p hsa-miR-938 hsa-miR-4498 hsa-miR-5697 hsa-miR-519b-5p
hsa-miR-548ah-5p hsa-miR-548a-5p hsa-miR-934 hsa-miR-548l hsa-miR-548c-3p hsa-miR-218-1-3p hsa-miR-5583-5p hsa-miR-3169 hsa-miR-4527 hsa-miR-548ab hsa-miR-3135b hsa-miR-548y hsa-miR-522-5p hsa-miR-589-5p hsa-miR-297 hsa-miR-4772-3p hsa-miR-1915-5p hsa-miR-6884-3p hsa-miR-148a-3p hsa-miR-548am-5p hsa-miR-5011-5p hsa-let-7a-5p hsa-miR-8076 hsa-miR-200b-3p hsa-miR-8087
hsa-miR-1260a hsa-miR-590-3p hsa-miR-8084 hsa-miR-548h-5p hsa-miR-4316 hsa-miR-548bb-5p hsa-miR-323a-3p hsa-miR-548ba hsa-miR-6877-3p hsa-miR-202-3p hsa-miR-143-5p hsa-let-7e-5p hsa-miR-208a-3p hsa-miR-548j-5p hsa-miR-379-3p hsa-miR-29a-5p hsa-miR-133a-3p hsa-let-7b-5p hsa-miR-31-3p hsa-miR-4430 hsa-miR-520h hsa-miR-3194-3p hsa-miR-211-5p hsa-miR-331-3p hsa-miR-518e-5p
hsa-miR-622 hsa-miR-124-3p hsa-miR-4777-5p hsa-miR-548ay-5p hsa-miR-98-5p hsa-miR-4755-5p hsa-miR-6083 hsa-miR-6773-3p hsa-miR-27a-3p hsa-miR-4446-3p hsa-miR-548au-5p hsa-miR-1185-1-3p hsa-miR-874-3p hsa-miR-660-5p hsa-miR-146a-5p hsa-miR-3129-3p hsa-miR-641 hsa-miR-27b-3p hsa-miR-208b-3p hsa-miR-548av-5p hsa-miR-15b-5p hsa-miR-380-3p hsa-miR-122-5p hsa-miR-548s hsa-miR-488-5p
hsa-miR-17-5p hsa-miR-3651 hsa-miR-8054 hsa-miR-3652 hsa-miR-106a-5p hsa-miR-4772-5p hsa-miR-519d-3p hsa-miR-570-3p hsa-miR-548i hsa-miR-20a-5p hsa-miR-383-5p hsa-let-7f-5p hsa-miR-6750-3p hsa-miR-5698 hsa-miR-520c-5p hsa-miR-7-5p hsa-miR-3926 hsa-miR-181c-5p hsa-miR-523-5p hsa-miR-148b-3p hsa-miR-643 hsa-miR-4312 hsa-miR-223-5p hsa-miR-7153-5p hsa-miR-4744
hsa-miR-519a-5p hsa-miR-548d-5p hsa-miR-181a-5p hsa-miR-193a-3p hsa-miR-204-5p hsa-miR-1185-2-3p hsa-let-7f-2-3p hsa-miR-548ae-5p hsa-miR-8063 hsa-miR-30b-5p hsa-miR-6502-3p hsa-miR-4793-5p hsa-miR-499a-5p hsa-miR-559 hsa-miR-623 hsa-miR-548as-5p hsa-miR-624-3p hsa-miR-518a-5p hsa-miR-552-5p hsa-miR-200c-3p hsa-miR-1284 hsa-miR-504-5p hsa-miR-5189-3p hsa-miR-3609 hsa-miR-4714-3p
hsa-miR-4465 hsa-miR-4796-3p hsa-miR-4509 hsa-miR-15b-3p hsa-miR-4528 hsa-miR-20b-5p hsa-miR-1537-3p hsa-miR-4492 hsa-miR-577 hsa-miR-4738-3p hsa-miR-548w hsa-miR-145-5p hsa-miR-4795-3p hsa-miR-146b-5p hsa-miR-548o-5p hsa-miR-411-3p hsa-miR-518d-5p hsa-miR-3124-3p hsa-miR-22-5p hsa-miR-4677-5p hsa-miR-93-5p hsa-miR-4517 hsa-miR-4775 hsa-miR-5691 hsa-miR-92a-3p
hsa-miR-1-3p hsa-miR-3622b-5p hsa-miR-2116-5p hsa-miR-5590-3p hsa-miR-101-5p hsa-miR-548ar-5p hsa-miR-1285-3p hsa-miR-580-5p hsa-let-7g-5p hsa-miR-155-5p hsa-miR-218-5p hsa-let-7d-5p hsa-miR-335-5p hsa-miR-587 hsa-miR-548ap-5p hsa-miR-197-3p hsa-miR-5583-3p hsa-miR-6868-3p hsa-miR-3684 hsa-miR-30c-5p hsa-miR-548b-5p hsa-miR-335-3p hsa-miR-3688-3p hsa-miR-15a-3p hsa-miR-5700
hsa-miR-1297 hsa-miR-4495 hsa-miR-6805-3p hsa-miR-193b-3p hsa-miR-3617-5p hsa-miR-5580-3p hsa-miR-526a-5p hsa-miR-5088-3p hsa-miR-548ad-5p hsa-miR-3185 hsa-miR-6074 hsa-miR-6872-3p hsa-miR-548ai hsa-miR-1972 hsa-miR-548aq-5p hsa-miR-4307 hsa-miR-3924 hsa-miR-5591-3p hsa-miR-1298-5p hsa-miR-570-5p hsa-miR-215-3p hsa-miR-5001-5p hsa-miR-4716-5p hsa-miR-888-5p hsa-miR-6734-3p
hsa-let-7i-5p hsa-miR-181b-5p hsa-miR-543 hsa-miR-34a-5p hsa-miR-766-3p hsa-miR-3662 hsa-miR-6886-3p hsa-miR-214-3p hsa-miR-181d-5p hsa-miR-448 hsa-miR-2276-3p hsa-miR-30e-5p hsa-miR-519c-5p hsa-miR-3667-3p hsa-miR-502-5p hsa-miR-6499-3p hsa-miR-3157-3p hsa-miR-6819-3p hsa-miR-5189-5p hsa-miR-532-3p hsa-miR-1294 hsa-miR-4432 hsa-miR-365a-3p hsa-miR-5006-3p hsa-miR-568
hsa-let-7c-5p hsa-miR-6503-5p hsa-miR-548k hsa-miR-6860 hsa-miR-4314 hsa-miR-142-5p hsa-miR-26b-5p hsa-miR-190a-3p hsa-miR-4699-3p hsa-miR-125b-5p hsa-miR-3677-5p hsa-miR-520g-3p hsa-miR-6879-3p hsa-miR-1255b-2-3p hsa-miR-3646 hsa-miR-26a-5p hsa-miR-5692a hsa-miR-34c-5p hsa-miR-106b-5p hsa-miR-106b-3p hsa-miR-3187-5p hsa-miR-6741-5p hsa-miR-30d-5p hsa-miR-4486 hsa-miR-1224-3p
hsa-miR-576-3p hsa-miR-429 hsa-miR-4500 hsa-miR-511-3p hsa-miR-548ag
